Organism: Mus musculus
Source: miEAA, miRTarBase mature

microRNAs (20):
mmu-miR-1941-5p, mmu-miR-1b-5p, mmu-miR-297b-3p, mmu-miR-329-3p, mmu-miR-3474, mmu-miR-362-3p, mmu-miR-425-5p, mmu-miR-466a-3p, mmu-miR-466b-3p, mmu-miR-466c-3p, mmu-miR-466d-3p, mmu-miR-466e-3p, mmu-miR-466f-3p, mmu-miR-466i-3p, mmu-miR-466m-3p, mmu-miR-466n-3p, mmu-miR-466o-3p, mmu-miR-466p-3p, mmu-miR-467g, mmu-miR-669m-3p

microRNA set: Tbc1d13
